Secondary Open Angle Glaucoma
Homo sapiens, Harmonizome dataset DisGeNET Gene-Disease Associations

Link: https://www.disgenet.org/browser/0/1/0/C0271148
Set type: disease
Association: gene-disease associations curated from genetic association studies
Measurement: genetic association by data aggregation from genome-wide association and other genetic association studies

Genes (12):
ATXN2, CAV1, CAV2, CRYAB, FNDC3B, FOXC1, MYOC, OPTN, PTGS2, TMCO1, TXNRD2, WDR36
